Gene set: Adipose - Subcutaneous Male 50-59
Species: Homo sapiens
Database: Enrichr library GTEx Tissues V8 2023
Set type: genes expressed above or below average in a tissue or tissue sample
Resource: https://gtexportal.org/home/

Up-regulated or higher (86):
- ADRA2A (adrenoceptor alpha 2A)
- KRTAP13-4 (keratin associated protein 13-4)
- CD300LG (CD300 molecule like family member g)
- ADH1B (alcohol dehydrogenase 1B (class I), beta polypeptide)
- LIPE (lipase E, hormone sensitive type)
- ELMOD3 (ELMO domain containing 3)
- PPARG (peroxisome proliferator activated receptor gamma)
- NEDD9 (neural precursor cell expressed, developmentally down-regulated 9)
- FOLR2 (folate receptor beta)
- ITIH5 (inter-alpha-trypsin inhibitor heavy chain 5)
- FAM124B (family with sequence similarity 124 member B)
- ADCY4 (adenylate cyclase 4)
- ADAMTS5 (ADAM metallopeptidase with thrombospondin type 1 motif 5)
- SASH1 (SAM and SH3 domain containing 1)
- AGTR1 (angiotensin II receptor type 1)
- INHBB (inhibin subunit beta B)
- AVPR2 (arginine vasopressin receptor 2)
- GFRAL (GDNF family receptor alpha like)
- RNF125 (ring finger protein 125)
- PNPLA2 (patatin like domain 2, triacylglycerol lipase)
- LVRN (laeverin)
- EBF3 (EBF transcription factor 3)
- ZNF366 (zinc finger protein 366)
- STEAP4 (STEAP4 metalloreductase)
- FZD4 (frizzled class receptor 4)
- ARHGEF15 (Rho guanine nucleotide exchange factor 15)
- DOCK11 (dedicator of cytokinesis 11)
- CD34 (CD34 molecule)
- UVRAG (UV radiation resistance associated)
- MMRN2 (multimerin 2)
- CPXM1 (carboxypeptidase X, M14 family member 1)
- S1PR1 (sphingosine-1-phosphate receptor 1)
- RAMP2 (receptor activity modifying protein 2)
- PECAM1 (platelet and endothelial cell adhesion molecule 1)
- ARHGAP20 (Rho GTPase activating protein 20)
- AFAP1L1 (actin filament associated protein 1 like 1)
- EBF1 (EBF transcription factor 1)
- GPC3 (glypican 3)
- TGFBR3 (transforming growth factor beta receptor 3)
- CYGB (cytoglobin)
- AQP7 (aquaporin 7)
- CLDN5 (claudin 5)
- WNT11 (Wnt family member 11)
- PRRX1 (paired related homeobox 1)
- REM1 (RRAD and GEM like GTPase 1)
- HTR1F (5-hydroxytryptamine receptor 1F)
- BMP6 (bone morphogenetic protein 6)
- TMEM132C (transmembrane protein 132C)
- VWF (von Willebrand factor)
- CIDEC (cell death inducing DFFA like effector c)
- CILP (cartilage intermediate layer protein)
- GNG11 (G protein subunit gamma 11)
- PLIN1 (perilipin 1)
- APOL3 (apolipoprotein L3)
- ANGPTL5 (angiopoietin like 5)
- FGD5 (FYVE, RhoGEF and PH domain containing 5)
- GPD1 (glycerol-3-phosphate dehydrogenase 1)
- SLIT3 (slit guidance ligand 3)
- SEMA3G (semaphorin 3G)
- ADGRL4 (adhesion G protein-coupled receptor L4)
- PLIN4 (perilipin 4)
- CLEC3B (C-type lectin domain family 3 member B)
- TACR1 (tachykinin receptor 1)
- MFAP5 (microfibril associated protein 5)
- SYNE3 (spectrin repeat containing nuclear envelope family member 3)
- ATP8B4 (ATPase phospholipid transporting 8B4 (putative))
- GGT5 (gamma-glutamyltransferase 5)
- GPR146 (G protein-coupled receptor 146)
- KCTD12 (potassium channel tetramerization domain containing 12)
- LHX6 (LIM homeobox 6)
- SPRY1 (sprouty RTK signaling antagonist 1)
- TNMD (tenomodulin)
- TIMP3 (TIMP metallopeptidase inhibitor 3)
- CFD (complement factor D)
- CLEC14A (C-type lectin domain containing 14A)
- LIMA1 (LIM domain and actin binding 1)
- ANGPTL2 (angiopoietin like 2)
- LRRC8C (leucine rich repeat containing 8 VRAC subunit C)
- ANGPT4 (angiopoietin 4)
- GHR (growth hormone receptor)
- MEOX1 (mesenchyme homeobox 1)
- PDGFRB (platelet derived growth factor receptor beta)
- GALNT15 (polypeptide N-acetylgalactosaminyltransferase 15)
- GSN (gelsolin)
- CD36 (CD36 molecule (CD36 blood group))
- MYCT1 (MYC target 1)
